Organism: Caenorhabditis elegans
Source: Gene Ontology annotations
Aspect: molecular function
Evidence codes: IBA biological aspect of ancestor; IDA direct assay; IPI physical interaction

Genes annotated directly (3):
- sup-12 (RRM domain-containing protein): enables, IPI with unc-60 PMID:15545320
- rbm-22 (Pre-mRNA-splicing factor RBM22): enables, IBA
- rnp-4 (RNA-binding protein rnp-4): enables, IDA (part of nuclear mRNA surveillance) PMID:23149939

Further genes annotated to more specific terms (9):
- sluh-7 (Pre-mRNA-splicing factor SLU7)
- uaf-2 (RNA-binding protein;Splicing factor U2AF 35 kDa subunit)
- prp-39 (Pre-mRNA-processing factor 39)
- fox-1 (Sex determination protein fox-1)
- snrp-3 (U1 small nuclear ribonucleoprotein C)
- asd-2 (K Homology domain-containing protein;RNA-binding protein asd-2)
- sfa-1 (Branchpoint-bridging protein)
- cdl-1 (Histone RNA hairpin-binding protein)
- uaf-1 (Splicing factor U2AF 65 kDa subunit)

GO term: pre-mRNA binding
Binding to a pre-messenger RNA (pre-mRNA), an intermediate molecule between DNA and protein that may contain introns and, at least in part, encodes one or more proteins. Introns are removed from pre-mRNA to form a mRNA molecule.
Identifier: GO:0036002
Parent terms: is a RNA binding
Child terms with annotated genes: pre-mRNA 5'-splice site binding (2); pre-mRNA 3'-splice site binding (3); pre-mRNA branch point binding (1); histone pre-mRNA stem-loop binding (1); pre-mRNA intronic binding (3)
